Organism: Homo sapiens
Source: GeneSigDB
Tissue: Uterine
Study organism: Human
Platform: affy_U133A
Source paper: PMID 15940248, Table11

Genes (23):
- ATXN7L1 (ataxin 7 like 1)
- BCAP29 (B cell receptor associated protein 29)
- CBLL1 (Cbl proto-oncogene like 1)
- CDHR3 (cadherin related family member 3)
- COG5 (component of oligomeric golgi complex 5)
- DLD (dihydrolipoamide dehydrogenase)
- DUS4L (dihydrouridine synthase 4 like)
- GPR22 (G protein-coupled receptor 22)
- HBP1 (HMG-box transcription factor 1)
- LAMB1 (laminin subunit beta 1)
- LAMB4 (laminin subunit beta 4)
- NAMPT (nicotinamide phosphoribosyltransferase)
- NAMPTP1 (nicotinamide phosphoribosyltransferase pseudogene 1)
- NRCAM (neuronal cell adhesion molecule)
- PIK3CG (phosphatidylinositol-4,5-bisphosphate 3-kinase catalytic subunit gamma)
- PRKAR2B (protein kinase cAMP-dependent type II regulatory subunit beta)
- PUS7 (pseudouridine synthase 7)
- RINT1 (RAD50 interactor 1)
- RP5-892G19.1
- SLC26A3 (solute carrier family 26 member 3)
- SLC26A4 (solute carrier family 26 member 4)
- SRPK2 (SRSF protein kinase 2)
- SYPL1 (synaptophysin like 1)

Signature: Uterine_Vanharanta05_33genes
Table 1. Transcripts and probes located between clones AC005070 and AC007567 a The number of tumours in which the probe is called present (P). b Two-sided heteroscedastic t-test between groups N7Q and 7QD calculated only when more than two measurements available in each group. c Comparison between groups N7Q and 7QD. Fold change >1 if the expression is higher in 7QD fibroids
